# 1-hydroxy-2-oxo-3,3-bis(2-aminoethyl)-1-triazene

Organism: Homo sapiens
Source: Harmonizome dataset CTD Gene-Chemical Interactions
Set type: chemical
Association: gene-chemical associations by manual literature curation
Measurement: association by literature curation

Genes (32):
CXCL8, SERPINE1, HIF1A, MAPK8, ACTA2, BAX, MMP9, JUN, GATA6, GATA4, ABCB1, KDR, GNL3, HCN4, CCL3, MCL1, MAP3K5, JAG1, MAPK1, AKT1, CAV1, KIT, MAPK3, NUMB, NKX2-5,
TP53, NOTCH1, CASP9, SCN2A, SCN5A, BAK1, MYH6

Link: http://ctdbase.org/detail.go?type=chem&acc=C105351
